# RAP26 binding targets

Organism: Arabidopsis thaliana
Source: Plant Cistrome DAP-seq (O'Malley et al. 2016)
Assay: DAP-seq on PCR-amplified, unmethylated leaf genomic DNA
Peaks: 5914
Target rule: peak summit from 1,000 bp upstream to 200 bp downstream of the gene start

Genes with a peak near their start (1945):
AT2G13422, AT1G53220, MKK7, AT3G06770, WRKY28, AT5G25450, AT3G10915, PIFI, AT3G02080, EDA9, GSTT2, AT3G54510, AT5G47030, KCS11, AT3G53600, AT2G47530, AT2G35075, AT5G63690, ACD11, AT5G07090, ERF71, AT2G34970, EC1.5, AT5G21970, AT2G46915,
ZF14, AT1G15710, AT3G43432, ATNTH1, AT3G04660, emb1967, STE1, ERL1, TET13, AT1G09483, AT2G10608, AT5G52960, AT2G30320, STL2P, AT3G62190, AT2G41920, ABCB21, AT2G30985, PDCB1, HVA22K, PME31, AT5G09655, ARPC3, AT2G46200, AT5G45210,
AT3G45490, PME38, UBP7, AT5G38360, AT5G22620, AT1G65950, ABCB2, AT2G47720, DER2.1, AT5G01940, QQT1, AT4G28020, AT5G62580, AT4G11270, AT5G65570, AT3G28200, AT2G26840, HO4, ROS3, AT1G64620, CNGC18, RIN1, AT1G02060, RBL7, AT5G17670,
AT5G17660, AT2G01023, AT3G62950, AT5G67170, PQL3, AT1G44414, AT3G55720, AT3G41762, AT3G45040, HMA5, AT4G21820, AT1G21327, HEB1, AT4G20080, SKOR, CCS, AT5G17280, ZFP5, AT5G10040, AT-HSFA5, ENODL19, AT1G13390, AT3G06570, NUDX19, AT3G26700,
SLP1, AT2G47340, SNRK2.4, AT1G55625, AT5G09560, AT4G24231, PHB3, DDB2, AT-IE, AT2G43550, AT3G05400, AT2G25310, AT3G23940, AT1G15540, AT3G56200, WRKY27, AT1G61660, AT4G14920, AT1G59710, MRL1, AT1G04945, AT3G61420, CKA3, AT5G45745, AT1G34580,
AT1G08280, AT1G77122, AT2G37370, AT5G43590, AT2G29810, AT5G52950, AT5G24593, AT1G32520, AT1G11660, AT1G53330, AT2G21960, DHS1, AT2G33010, NUDX25, AT1G11380, AT5G58340, RH36, AT5G52730, AT3G55780, AT1G14190, ICK6, ETFBETA, HSFA1D, RH1, AT5G09976,
AT5G38370, AT1G48200, FDM3, AT3G59068, WRKY58, AT3G09585, AT5G65120, AT1G79915, CYP38, AT3G12100, AT5G01881, AT1G10330, AT4G28405, CB5-A, AT4G28310, AT1G16930, AT5G19930, AT5G62200, AT1G79870, AT2G14860, RLP34, PP2-B10, PrfB3, IMD2, XTH12,
PP2-B1, CLE17, AT1G64618, AT3G45443, AT4G36750, AT1G12790, CLE10, AT2G21237, AT3G27420, ATE2, AT2G42450, AT1G76740, PRF1, AT2G04100, LTP, AT1G68500, AT4G12230, AT1G62422, AT3G21215, AKN2, TAFII21, AT3G32905, GCL2, TRM25, AT1G14780,
AT3G25805, AT2G44730, AT2G01410, AT2G21690, AT1G54680, AT1G60230, AT4G31010, MYBC1, AT3G61930, AT2G03667, AT3G04890, AT1G72790, DREB2B, AT4G23530, ABCG8, NAC032, AT5G53820, SHH2, TTG1, HSA32, AT1G30515, PAB7, UGT78D2, AT3G56810, AT1G74060,
AT2G21190, AT1G27050, AT5G19050, AT2G21290, PDS1, EMP1, AT5G61412, AT1G65080, AT5G06890, VAT1, MEE32, FAD5, AFH14, HSFB4, AT1G78910, AT1G63240, AT3G01210, RPN8A, AT2G48080, AT5G51900, AT3G08640, ABCB12, CKX3, RLK902, AT1G02965,
AT1G24530, AT5G59960, AT3G20460, AT2G16230, AT3G12260, AT4G25070, LBD20, SIRANBP, AT1G67450, AT1G30300, AT1G74780, KRP2, AT3G52030, NOXY2, SIR, AT5G59070, AT1G50510, AT2G14878, AT4G03460, NPX1, AT3G57210, AT5G43245, AT5G50860, CAK4, AGP15,
SK13, AT5G22340, MAPKKK7, PIP1A, AT3G06160, CYP83B1, MOP10, AT3G51110, AT1G21990, HOS15, COL5, AT4G26810, AT3G01920, CCC1, AT4G32785, AT2G01130, AT4G34910, AT2G45620, AT3G05390, AT2G41178, GAMMA-TIP, AT1G45110, AT3G07450, AT2G03660, AT4G09649,
SRC2, AT5G65340, AT2G27290, GIP1, AT3G62120, AT5G19680, AT3G51190, AT4G23540, AT1G02330, AT5G48710, BON2, PHT3;3, AT4G26542, AT5G09380, AT1G06620, AT2G32170, TET12, ARR6, AT1G30260, EMB1303, APG10, AT4G36515, AT5G61490, AT5G54970, AT4G08867,
ALN, AT3G27330, AT1G50910, AT3G02420, AT5G04000, MEE49, AT4G29700, AT1G68580, LEW3, AT1G23037, AT3G25715, DEG6, AT3G10130, AT2G19630, AT5G42440, AT1G46696, AT1G27590, AT1G65280, AT5G44540, AT3G17720, AT1G24140, AT2G15610, AGP20, AT5G47090, AT3G62370,
AT2G43540, AT2G36950, 2-Cys Prx B, AT1G23220, NBP35, AT2G34740, AHG1, XDH1, AT3G07570, FRO3, VAMP714, AT5G25570, AT2G17350, AT5G55505, RSW10, CAT6, AT2G02061, emb1688, ATDAD1, AT2G32415, AT1G28140, AT4G28780, CYP71A19, AT5G22150, AT4G14240,
AT5G16280, emb2734, TOC159, STOP1, AT1G20515, AT1G16650, AT2G25130, AT1G10320, NF-YC4, PTAC3, AT5G61660, NTMC2T2.1, AT4G17080, FIP1, AT4G09630, AT3G41979, XTH8, AT1G51990, PC1, AT1G30890, AT3G19520, AT1G65020, AT5G56520, AT5G28750, NET3A,
AT3G49060, NF-YC13, FHY1, CPSF73-II, ACBP3, AT3G08530, AT3G07460, AT5G24000, NUDX27, GLYI8, AT2G36295, AT1G15165, AT1G22890, AT3G58760, VPS35B, LCBK2, AT2G14045, AT3G24580, AT2G04790, HSFA1E, OLEO1, EPS1, AT1G15825, NF-YB11, AT2G16019,
AT2G01021, AT1G05675, COX17, AT5G16880, AT2G01920, AGL97, BBX10, AT5G56670, AT3G10060, AT3G60180, LIF2, AT5G51270, AT5G05670, AT1G20310, LPA3, CSLD4, TH1, AT5G22870, AT4G16920, RAB18, AT2G05410, AT2G40660, EMB2421, AT3G10526, ZPR3,
AT3G11470, AT1G44960, AT3G54360, IQD5, AT2G34580, AT2G41130, AT1G13030, AT3G43583, GRX480, ATPC2, AT3G26590, AT5G62650, OFP12, AT5G04170, AT3G50790, MIR864, AGC1.7, CLPB3, TRXF1, AT4G23930, AT3G60897, HA2, NF-YA6, PRS3, AT1G63810,
SK20, NTMC2T5.1, ORS1, ECHIA, AT5G64730, AT2G40765, SFC, AT1G79540, AT2G01720, AT3G17780, AT1G19650, UBC32, AT1G06380, AT3G53630, NRAMP6, AT5G17262, AT1G47900, ACA4, AT5G16286, AT3G13800, AT2G05400, AT1G44780, AT5G38212, ABCB1, AT5G20110,
AT1G09660, ACX2, AT5G51540, AT5G21105, PSBP-2, AT1G62150, YUC7, AT1G52390, AT3G16710, AT5G57570, AT1G30800, AT1G23300, ACI1, AT5G44760, AT3G01705, PLL3, AT3G15280, AT3G11450, ATSTE24, AT5G25440, UMAMIT9, AT1G44920, MAPKKK18, AT4G02370, AT3G49320,
XCT, AT2G01400, AT2G32600, AT2G28600, AT3G58676, AT2G38330, TIP, AT3G42660, ATERDJ3A, BSK1, AT3G61790, AT3G48810, AT1G79260, AT4G04760, AT5G45973, ORP1A, AT5G26960, AT3G12345, AT3G04500, AT3G56830, JMJ14, GH9B1, AT3G58980, NAGS2, AT5G27340,
AT3G01850, AT4G02760, ABCG31, AT1G13380, AT3G44704, Tic20-II, ABCB9, AT5G64710, AT2G39280, AT1G11925, AT1G19470, AT1G71070, AT3G44400, RABA1g, AT5G38730, AT5G54100, ALG3, AT1G22270, AT3G11460, AT1G21070, AT3G54366, AT2G45315, AT5G22700, AT1G30757, AT2G35430,
AT5G40960, AT4G30150, HGPT, AT5G63000, AT4G19500, RAB1C, GAMMA CAL1, AT5G65440, AT3G26720, AT4G02940, FUS6, AT3G61010, AT3G14390, AT4G15470, AT3G30705, SYNC1, VIP3, EIF2 GAMMA, PHOT2, TCH3, COAD, NHX5, AT3G16990, SYN1, HA5,
UPL1, AT1G73655, AT2G04865, AT5G24460, GTE8, AT4G18810, AT5G19960, AT1G67792, TIM17-1, MUR3, PP2A-1, AT5G11620, RIE1, HIT1, SKdZeta, AT5G16285, AT1G18680, AT2G16020, AT3G09480, PIN6, AT2G34590, AT2G19572, PMSR2, AT4G26600, AT5G65925,
AT4G16162, mSFC1, AT3G28330, NdhT, AT1G16740, PSAD-2, AT2G16240, AT5G30495, MAA3, DHNAT2, AT1G55790, AT1G66620, AT4G31875, AT1G11940, AT2G45630, AT2G27480, AT1G47770, RBL10, AGT2, CFIM-25, BZO2H1, ABCI7, AT3G28958, AT1G47380, TRFL7,
PUP10, AT1G68200, EMB2219, AT1G70480, AT5G14900, STT3A, UDG4, AT1G53290, AT3G24710, AT1G06002, SDG38, AT1G11220, AT5G66830, ERF10, AT4G13720, SEH1H, SK2, AT2G31410, PIF3, AT3G03890, AT5G25080, AT5G61495, AT3G25160, SHW1, AT3G49210,
CRT1b, AT1G13610, AT1G67400, TPK1, AT4G20690, AT5G44230, ENODL7, AT2G44770, FTSZ2-1, GSTU7, SELT, AT1G61850, AT3G32896, EDA10, AT1G19680, AT4G31060, E1 ALPHA, AT5G55560, mtLPD1, AT3G45050, AT3G62710, AT5G04885, AT1G62970, NUDT22, AT1G64450,
AT2G44120, ASHR2, AT2G36340, AT2G46930, ROC3, AT5G20430, STH, pde191, RPT6A, FKBP15-2, ERL2, PDIL5-1, LOH1, AT5G42560, AT1G29250, AT2G46290, ASN1, AT4G34180, AT1G05960, AT5G60460, TRX-M4, AT5G15500, PSD1, YLS2, AT2G43460,
AT2G40450, BAM6, EMB2369, CalS7, AT4G29415, MRPL11, AT5G09975, RBP45A, FRS6, NRAMP3, AT1G26290, AT5G10700, AT4G22290, AT3G15055, AT2G36320, SIP2, AT5G24980, AT1G11540, AT2G31920, TERT, AT3G50140, EXO70B2, AT3G61240, AT4G15885, TMN1,
AT2G39300, GUS3, AT2G17360, AT3G01202, AT5G25990, AT3G62620, AT5G12360, AT3G27416, FH4, AT1G19130, AT2G40760, TES, CBSX4, AT4G26860, AGL93, AT4G01575, VIK, AT3G25210, XYL4, AT1G24350, ABCG32, AT3G54630, AT4G16080, AT3G11760, AT1G16040,
AT3G28956, ABCB29, STY8, AT5G41760, PIRL2, RBL1, AT1G04778, GSTF8, AT2G41810, AT3G63050, AT3G02790, AT4G39530, APK2A, AT1G52320, AT5G38400, GIF3, AT1G01270, NAP7, AT5G43960, AAP8, ATL63, PLMT, AT4G18920, AT3G32940, AT3G19400,
AT5G27990, FBS4, AT1G54930, SRO2, AT4G38040, AT4G03950, RUB3, AT5G46730, ADL6, AT1G15810, RPSAb, PRF3, ATPUP13, AT3G56840, AT2G33793, AT1G02210, AT5G15070, AT1G20570, LUL4, GDU5, AT1G70650, CSLB01, AT3G51010, U2AF35B, AT2G35540,
TIM, AT1G25520, AT1G16445, TIF3H1, AT3G26147, PSAD-1, AT5G10060, WEE1, AT3G41761, AT1G80060, AT3G08870, AT3G47030, AT4G10030, AT3G25573, AT4G16710, AT1G44030, AT4G15890, XT1, AT3G05937, AT1G57630, AT3G17770, AT2G44735, AT4G38090, AT3G52105, AT4G17245,
AT3G61560, DEG9, AT4G28690, LCR50, AT3G48800, AT1G31870, AT1G32172, AT4G19380, AMT1;3, GH9B18, RARE1, AT4G21310, AT5G05370, ANX1, AT5G15060, AT3G63400, IMPL1, AT1G67470, AT3G18230, AT2G47844, AT1G30930, AT4G17070, AT1G36745, AT3G61105, LSU1,
SLG1, AT2G30220, TIM9, AT2G46308, LUL3, AT1G72900, AT5G52090, HP6, ELC, AT2G44280, AT1G56670, AT5G46840, AT1G30880, AT3G24542, BCDH BETA1, AT3G57750, AT3G58440, AT1G52750, PPa6, AT4G01400, EXL5, GSL1, AT5G62930, AT5G20290, AT3G59830,
AT1G28570, ATS2, EMB2752, RLK, AT5G06210, AT4G28915, AT1G01250, BZIP28, AT2G32630, AT4G25835, AT5G65615, AT5G66860, GLYR2, PEX5, WRKY59, AT1G71370, AT1G32420, PLP3b, AT3G01820, AT5G66240, SPPL4, TIP3;1, AT3G51560, AT3G09570, DRS1,
AT5G67411, AT4G25386, AT1G51645, AT5G17560, AT3G54100, AT4G33500, AT4G33230, AtS40-3, AT2G04090, AT5G61865, AT3G58020, CHX16, AT2G02835, SPL2, AT3G13030, AT4G29250, AT5G52070, SIB1, FZL, AT5G59060, LCD, AT1G02410, AT1G11960, AT3G31910, AT5G15510,
AT1G03810, AT5G27510, AT4G12220, AT4G12240, BBX30, AT2G19680, AT3G03160, SKIP3, AT1G55205, PAB6, AT4G24840, AT1G07476, AT1G12800, AT2G38100, AT4G40065, AT2G21700, AT5G14450, TLP7, AT2G18900, GPP1, AT2G34585, bHLH38, RS27A, AT2G36670, NFU2,
TOM22-V, AT1G17640, OGG1, AT1G13040, AT5G11840, PHB4, AT3G48490, PUP15, AT1G15240, PAP15, WRKY62, AT1G05780, UBP17, AT2G46494, AT1G04425, AT4G01990, AT5G06810, UGE2, PTAC9, AT2G22060, AT3G17152, AT2G44630, AT5G42092, AT5G16235, AT5G03090,
AT3G58140, GPAT7, CRD1, AT2G26620, AT5G17070, LBD4, AT5G57410, PIP1;5, AT1G51370, AT5G06330, PRA1.H, AT1G27135, AT2G34360, AT2G04230, AT4G12600, AT4G08593, GEA6, ABCG4, AT2G36480, AKINBETA1, AT3G28950, AT3G07340, AT5G22970, AT3G07522, AT1G59833,
AT2G17442, AT5G51610, AT1G53780, AT3G46080, AT3G24510, CCR1, AT1G29160, AT4G16215, AT5G36280, AT2G15630, MAP1D, AT4G19220, AT4G24175, AT5G20660, AT3G59300, AT5G21125, AT5G14850, MSD1, AT4G34320, AT1G78760, AT3G02760, AT2G41120, AT5G24970, PP2-A1, AT4G24380,
COS1, AT3G29130, BPG2, PP2-A15, AT3G52470, AT5G24480, AT4G33940, AT4G16095, AT2G40050, CEJ1, AT5G64541, AT5G56369, WRKY24, AT2G18400, PAL2, AT1G06900, AT2G43120, AT4G31000, RIC7, AT5G08500, CKB1, AT5G55855, CIPK7, PLDP2, AT5G22730,
NAP12, AT3G02530, CYP709B2, UGT71B8, AT5G58330, TT12, AT5G26840, AT5G61180, AT5G03944, GAPCP-2, AT5G65445, AT4G17760, AT1G28540, NHX6, AT2G23820, AT3G61540, AT1G06730, AT1G19230, TAR1, AT3G04600, AT4G06490, WRKY26, XXT4, AT1G53325, AT1G01870,
AT3G09410, ARIA, AT5G55100, AT1G28080, AT3G15010, AT4G00040, AT4G39870, AT1G11630, AT2G02400, AT5G25800, AT1G36060, AT3G01830, BAT1, SOS5, AT5G51530, ENODL17, LHCB5, AT3G63020, QQS, AT5G03560, MSRB5, AT3G62200, AT3G01620, RFNR2, AT1G76970,
DAU2, FBA4, MKK9, PSAT, AT5G27330, AT1G49500, AT1G67785, AT1G71865, AT4G01570, AVA-P2, AT1G74929, AT5G10340, AT2G34530, AT3G15780, UPP, AT5G24570, MURE, AT5G16130, MYB5, AT5G14730, AT1G13350, AT3G12420, TLP2, AT5G59940, BBX16,
AT3G25580, AT1G35350, AT3G01720, GLR1.4, AT5G60820, AT3G15290, AT3G13740, AT5G18540, AT5G25070, CSLD6, AT1G48750, AT3G50270, AT4G33930, AT2G46900, AT5G45880, AT4G19980, EDA3, EMB1873, AT5G21020, LPPbeta, MIR447a, SAMBA, ZYP1a, AT3G26130, OSM34,
AtCDC48C, AT2G18410, ANT1, WRKY7, AT1G15530, AT1G71180, AT2G47250, AT1G80960, ABCI21, AT3G04650, AT3G48425, GIK, AT1G50920, AT4G26410, TSK, AT1G08210, UMAMIT44, AT2G23780, UMAMIT35, PYL7, AT1G20100, RS2Z32, AT1G72500, PEX13, AT4G25410,
AT5G01595, EDA4, AT1G73320, RPS2, AT1G59960, AT5G07650, AT1G04770, AT2G20270, AT2G20920, AT1G15170, AT1G01725, MIF3, AT2G41760, SUC5, AT1G74330, PDC2, AT5G49560, NTH2, EXO84B, AT3G06142, NUDT7, AT1G62181, AT3G15920, FtsHi1, AT3G15200,
MGT5, AT5G40190, Cpn60alpha2, AT2G35460, APR2, AT2G37890, AT2G04235, AT5G65560, SPPL5, ROPGEF12, QWRF9, CPK16, AT1G06840, NTRA, AT1G35500, AT5G07225, MED22B, AT4G20160, CGL1, AT5G28090, AT1G72270, AT5G55610, AT5G46380, AT1G32660, BRCC36A,
AT5G16220, AT5G42280, CLH1, AT3G18190, FRI, AT5G45740, AT4G17410, AT1G73550, AT5G20790, LON3, AT1G15900, IQD27, SUVH2, AT5G05520, AT4G05090, AT5G04050, HKL1, TOM3, AT1G48210, RPE, MOS7, ST2A, AT1G62490, HIT3, XDH2,
AT2G16710, AT1G55880, AT3G20820, AHG2, GDI, UMAMIT43-psi, AT3G48820, AT2G44040, VPS35C, MDAR1, RABA1b, AT1G77550, AT1G55930, AT1G47310, AT5G13620, ROD1, AT5G45200, ECP63, AT3G02430, AT1G14225, AT2G35410, RALFL31, AT1G69480, AT5G01880, AT4G13955,
AT5G19570, AT5G06280, AT3G07870, AT4G10740, AT5G65180, XXT3, RALFL6, SCL28, AT5G55210, AT3G55690, AT5G53070, SKIP4, AT1G74770, PLL1, AT2G38240, AT1G01760, AK-LYS1, AT2G41640, AT4G12360, AT2G02410, AT4G19940, AT5G55220, MAPKKK15, RBP47A, AT1G28510,
AT2G03110, ENO1, AT2G43780, AT1G66820, EXP3, CLC-F, AT3G49820, TRX1, AT1G73110, hemf2, AT5G47460, AT2G42230, XIF, AT3G09060, AT1G14270, AT1G01810, AT1G15230, KDTA, AT3G17410, PDV1, AT4G22720, AT3G15590, CDC48C, AT3G01630, DI21,
SIGF, AT5G10050, AT2G06002, AT1G61920, EYE, PATL1, AT5G11310, ENODL18, AT1G27570, SKIP6, SOX, AT1G36070, AT5G10710, AT4G29410, LST8-1, AT3G26580, EPC1, AT5G16860, AT5G28237, AT1G23590, sks5, AT1G62160, AT1G14686, AT1G51172, AT1G08710,
AT3G61100, PHOS32, AT3G24670, APEM9, ACT11, AT5G58490, AT4G10730, AT3G56120, AT1G06720, AT3G10680, AT5G03660, FOLT1, XIH, AT1G12030, PEX19-2, AT1G07500, AT3G15180, MBD12, AT3G45460, AT3G47650, ADS2, AT1G74050, AT1G77280, LFY, PP2A-2,
AT1G77420, HLS1, AT5G20370, AT3G07910, AT1G44224, AT4G17540, IAR4, GEK1, AT1G05080, AT4G27510, ATOEP16-2, SCO1, AT4G39570, SOUL-1, AT2G10537, AT4G11940, AT1G10980, PKS2, NTRC, AT5G08720, KT5, LSP1, MTO2, AT3G52730, AT5G09390,
AT4G20006, NTRB, AT1G14470, AT3G03130, AT5G49555, BGLU46, AT5G52720, AT1G13820, AT3G57570, BPS2, AT3G22410, AT5G04160, SMT1, AT4G15030, CAT7, AT2G24410, AT2G03250, CYSB, AT3G13175, LRX3, ACR11, SQE3, AT1G11640, AT5G64540, LUL2,
AT4G18815, AVA-P4, AT1G15930, AT1G20290, FIM5, AT3G47890, AT4G11870, AT3G51570, BGLU19, DEG15, PGP1, ATGSTF13, AT2G06562, GLT1, CIPK9, ARO4, AT5G31412, ABO5, AT3G11250, GTR2, PRA1.B1, HDT4, AT1G30290, AT1G56180, MRH2,
Tic20-I, AT3G07250, FADA, AT4G13590, emb1473, AT1G48570, AT3G18410, CRK3, XND1, AT3G21805, AT4G26870, AT5G53800, AT1G80470, AT5G59850, AT3G10030, AT1G45160, PRMT10, AT3G10530, AT2G41231, AT3G12502, AT1G51570, AT5G38980, RABA4B, AT1G80325, AT4G18205,
AT5G26890, AT3G14740, IAGLU, AT3G08630, NIC2, IM, TAF12, AT2G18200, AT1G80865, AT1G32650, BLOS1, AT3G13223, AT5G57950, PRMT3, AT5G01170, AT3G14480, AT5G58610, ALKBH2, AT5G06180, AT5G65840, AT1G30755, AT5G11350, AT3G01340, AT4G05265, AT4G02820,
AT1G55890, AT4G07950, NF-YC7, ZAT6, AT1G50575, AT4G04925, AT2G41225, PME2, AT2G36240, AT2G01020, AT5G19940, AT3G11160, AT1G78990, B73, AT2G35450, AT3G02290, AT4G22635, ERF11, AT4G13710, KAT3, AT1G17350, PRR7, GAD2, AT3G24570, AT2G23390,
AT3G58450, MYC3, AT4G35725, TPR16, SCL8, AT4G26460, AT3G13224, AT2G17033, AT2G07521, HRD, AT5G24500, AT4G01516, AT1G59850, PMSR3, AT3G48830, RAP2.9, AT3G54363, UMAMIT45, AT5G41750, TIL1, AT3G27340, PAP23, AT5G33393, AT3G55680, AT4G09520,
MDAR6, FAS2, AT2G15110, ATE1, SDR5, NAR1, AT5G51110, AT5G22140, AT2G33550, AT3G03610, AT5G55670, PDE312, PSB27, AT1G30070, ARP6, AT5G07230, CDKC2, AT4G39930, AT4G01995, ROF1, AT5G40970, IMD3, RABA1c, AT5G58480, AT5G01780,
ZTL, FDM1, AT4G31810, AT3G03580, AT1G77570, AT4G26310, AT2G35658, AT2G21780, AT4G39986, QC, AT5G12010, AT4G22350, AT2G05765, CLUB, AT2G45460, AT5G63500, AT1G18090, IQD24, AT1G18940, AT1G48590, AT3G60410, AT5G18525, AT3G44830, AT1G55090, AT2G19180,
AT1G33330, AT3G15930, AT3G62360, AT5G19950, AMT1;4, AT4G19150, ECR1, AT5G19900, SHA, LSF1, NAC086, GLDP2, AT1G65030, AT3G22070, TRH1, AT3G13700, ARL1, MBD8, AT3G55960, AT1G29760, TOM40, AT1G45165, ENODL15, AT5G41950, GRF8,
PFC1, HDA15, TPS11, FLA17, RPT4A, PLA-I{beta]2, AT4G05070, RHA3A, MAP2A, AT1G75890, AT3G01860, NDPK2, BSK10, DGL1, AT1G60380, IRT2, AT5G28660, AT4G10950, AT4G21065, ATTPPA, ATBET12, AT5G48590, AT3G54470, AT1G06475, AT1G52660,
AT5G47300, MTO1, AT5G67430, bZIP16, NRT1.1, AT3G60260, UBP2, AT5G16870, AT5G64320, AT5G02615, AT2G02370, AT4G38030, AT3G03350, AT3G13070, AT1G71760, PIN1, AT1G02710, AT5G47160, NAS1, AT3G56670, AT3G54940, AT2G16365, AT3G45770, AT1G76240, AT3G29075,
AT5G55460, DHS2, AT1G73050, ATVPS33, AT2G47850, cPT4, HSF1, TBL37, PYL13, AT3G03456, AT2G36510, OMR1, AT3G09550, AT4G30320, AT2G16510, AT5G54870, CYP71B21, AT4G15730, PTP1, AT5G26830, WRKY38, AT1G16290, AT4G32250, TRN2, AT5G14720,
AT1G63980, AT5G14860, AT1G26450, AT5G14011, AT1G51580, AT4G39795, AT4G31310, AT1G48870, AT4G27790, CPD, AT1G15590, SARA1A, AT1G57770, AT2G26135, CHR42, PRA1.F4, AT5G27970, AT1G48580, WIP3, AT4G28564, AT2G41082, AT4G39700, AT2G21195, PP2CG1, AT5G04047,
AT2G31100, AT2G07687, EXL2, AT4G01328, AT2G42240, AT3G13280, AT2G31018, AT1G72530, PRMT1A, AT1G78230, UCC3, OTP43, HK5, UBC37, AT1G07310, E2F3, AT1G70380, AT4G38092, AT1G20370, TTN5, AT1G23390, MED6, AT3G24690, AT5G38990, ATCES1,
AT5G59770, AT1G18270, NF-YC1, HUB1, PLIM2c, SUC9, NINJA, AT2G01010, AT2G01220, AT3G57220, AT5G24490, AT2G15440, AT1G72855, AT2G08986, IAA5, AT5G09540, CPNIFS, COL3, SUS2, TMN7, CLE40, CAT5, CLPP6, MKK5, AT1G71850,
AT5G47360, SULA, PERK14, ELF9, SD3, AT1G09580, P5CS1, TET2, RHD1, AT4G23520, MBD4, AT5G07950, MSL6, AT2G44130, AT5G58450, AT4G01410, AT5G55580, AT4G35730, AT3G03460, AT5G07960, ATPD, AT1G27880, IREG1, ASA1, AT1G62790,
AT5G03345, AT5G38720, SDH4, UMAMIT7, IMS1, AT5G19370, AT5G54030, AT3G26990, CXIP4, AT4G40070, GlcNAc1pUT1, LBD11, AT4G13010, HTB2, AT5G46390, CAK1AT, SQE2, AT5G63620, AT3G10986, ASB1, AT5G19110, AT3G02065, AT3G02740, AT4G25550, AT3G27120,
AT3G15534, AT4G26950, AT2G19300, AT2G39630, TMM, AT3G62580, AT5G63010, AT3G52860, AT1G76270, AT4G34840, AT1G35880, BSK9, AT1G44125, PSBO2, AT1G21520, AT1G76965, PnsB5, AT3G60200, AT2G42720, AT5G40645, AT3G26610, AT1G30845, UCP3, AT2G44640, SDH2-2,
AT3G41768, AT5G51420, AT3G07440, AT2G29430, AT3G20390, AT2G43140, AT4G29310, AT3G52765, AT5G14440, AT3G49330, AT2G13440, AT1G06070, AT3G60980, AT4G16155, AT1G80720, AT1G01730, MYB120, NDL1, MIR172b, AT3G55600, AT3G01520, AT1G07128, AT3G03150, CRY3, AT1G18830,
AT1G08270, ISPF, AT5G55508, AT2G20360, AT3G47341, AT3G57790, AT1G57650, AT5G44220, AT5G55040, AT3G25716, AT4G07990, AT4G39240, AT1G35430, AT3G26920, AT3G08880, AT1G47497, LACS6, NAC085, AT4G31350, AT1G10020, AT3G09430, PYRB, AT5G02815, MRB1, IPP2,
AT4G31830, AT2G37020, NHL3, AT2G44255, AT1G19490, AT1G30960, KEA2, AT2G33006, MIR777, AT1G44770, AT5G39020, AT4G11655, PERK15, AT5G07890, AT3G61980, SNRK2.1, AT1G70990, ICME-LIKE2, NAC070, PUM13

Family: AP2EREBP
GEO sample: GSM1925129
